translation-related iModulon
Sulfolobus acidocaldarius DSM 639, iModulonDB, dataset modulome

Category: Other Functional
Method: independent component analysis of an RNA expression compendium
Expression variance explained: 0.48%

Member genes:
- rpoN (SACI_RS00405): DNA-directed RNA polymerase subunit N [Transcription]
- SACI_RS01115: hypothetical protein
- Saci_0405 (SACI_RS01980): hypothetical protein
- Saci_0476 (SACI_RS02300): ribbon-helix-helix protein, CopG family [Function unknown]
- Saci_0477 (SACI_RS02305): hypothetical protein
- Saci_0478 (SACI_RS02310): XRE family HTH transcriptional regulator (xenobiotic response element)
- SACI_RS11555: putative integrase
- Saci_0653 (SACI_RS03110): tRNA methyltransferase [Translation, ribosomal structure and biogenesis]
- rpl24e (SACI_RS03315): 50S ribosomal protein L24e [Translation, ribosomal structure and biogenesis]
- upp (SACI_RS03325): uracil phosphoribosyltransferase [Nucleotide transport and metabolism]
- lysZ (SACI_RS03590): [LysW]-aminoadipate/[LysW]-glutamate kinase [Amino acid transport and metabolism]
- Saci_0759 (SACI_RS03630): hypothetical protein [Translation, ribosomal structure and biogenesis]
- Saci_0774 (SACI_RS03705): hypothetical protein
- Saci_0781 (SACI_RS03740): uroporphyrinogen-III synthase [Coenzyme transport and metabolism]
- Saci_0835 (SACI_RS04000): DNA-binding protein [Transcription]
- Saci_0873 (SACI_RS11610): YHS domain-containing protein [Function unknown]
- Saci_0915 (SACI_RS11615): YHS domain-containing protein [Inorganic ion transport and metabolism]
- Saci_1010 (SACI_RS04820): DUF1947 domain-containing protein [Translation, ribosomal structure and biogenesis]
- Saci_1130 (SACI_RS05390): hypothetical protein
- SACI_RS11845: molybdopterin-dependent oxidoreductase
- gins15 (SACI_RS06105): hypothetical protein [Energy production and conversion]
- pyrH (SACI_RS06245): UMP kinase [Nucleotide transport and metabolism]
- Saci_1450 (SACI_RS11660): putative integrase [Function unknown]
- secE (SACI_RS06975): protein translocase SEC61 complex subunit gamma [Intracellular trafficking, secretion, and vesicular transport]
- rpl39e (SACI_RS07005): 50S ribosomal protein L39e [Translation, ribosomal structure and biogenesis]
- Saci_1527 (SACI_RS11860): hypothetical protein
- Saci_1560 (SACI_RS07435): ACT domain-containing protein
- hisE (SACI_RS07535): phosphoribosyl-ATP diphosphatase [Amino acid transport and metabolism]
- Saci_1984 (SACI_RS09595): AbrB/MazE/SpoVT family DNA-binding domain-containing protein [Transcription]
- Saci_2071 (SACI_RS11900): hypothetical protein
- Saci_2151 (SACI_RS10405): sulfite exporter TauE/SafE family protein [Function unknown]
- Saci_2264 (SACI_RS10950): DUF1404 domain-containing protein [Function unknown]
- ndhE (SACI_RS11320): NADH-quinone oxidoreductase subunit K [Energy production and conversion]
